Disease: epilepsy, familial focal, with variable foci 3
Species: Homo sapiens
Database: GenCC gene-disease validity submissions
Identifier: MONDO:0014925

Genes (1):
- NPRL3 (NPR3 like, GATOR1 complex subunit): moderate (autosomal dominant, Ambry Genetics); strong (autosomal dominant, Labcorp Genetics (formerly Invitae)) PMID:22538705 PMID:26285051; strong (autosomal dominant, PanelApp Australia) PMID:26285051 PMID:27173016; strong (autosomal dominant, G2P) PMID:26285051 PMID:26505888
